Organism: Homo sapiens
Source: Harmonizome dataset TISSUES Text-mining Tissue Protein Expression Evidence Scores
Set type: tissue
Association: protein-tissue associations from automated text-mining of biomedical literature
Measurement: association by text-mining

Genes (270):
ZSCAN22 TMEM8B CLCN3 OSCP1 BRD7 PDLIM7 BAX AP3D1 VWA5A CDH1 CASP3 TP53 RPS27L TKTL2 FGD4 MMP9 SNRPA1 CCND1 TNFAIP1 RPS5 RASSF6 BTG1 DAPK1 CDK6 CMC2
CDK4 LGALS9 TERT TMBIM6 RPL27 RFX2 CENPH AKT1 RPS27 STUB1 EZH2 ANXA5 ZRANB2 ID1 EGFR TRIP6 MAN2C1 HIF1AN MANEA TMED7 STC1 RNF4 RASSF1 ING2 CCNB1
CASP9 STMN1 TKTL1 MACC1 KLRG1 RIGI ZNF266 ZEB2 BMI1 ING3 ING4 STAT3 HPSE CHEK1 USP7 ETS1 PML RCN1 MAPRE1 CDKN2A DIABLO TRAF1 ZMYND10 JUN MT1E
RAB36 CD44 BCL2L1 CTNNB1 AP5M1 RPL22 ULBP3 MDM2 MAD2L2 ELANE RRM2B PSG5 MMP2 HNRNPH3 ITGA2 MIR10B ASB1 NFKBIA HNRNPK CTNNA1 BIRC5 CXCR4 DICER1 CHFR MGAT5
EFEMP1 AIM2 NGRN EZR FBLN5 ULBP2 MMP19 ULBP1 BMX CDC42 TSPO PINX1 TOP1 SOX11 IRF3 LATS2 ZFAND5 BCL2 TNFRSF6B VEGFA FOXC1 SPP1 MMP1 RALY CHEK2
PIGF PARP1 IGF1R MAPK8 SRSF1 LIMK1 SFN MAP4 BCL3 CDC25C HSP90AA1 WIF1 EMP1 PCNA TFAP2A KLRK1 HRAS YBX1 GZMB DROSHA COLQ TIAM1 FASLG TRAF3 CDKN1A
HSP90B1 SPAG9 MICB TMPO ASNS FOXO4 SRGN MYC AIFM1 PDCD4 COL18A1 LTO1 RPL21 KRT4 CASP8 TRPM7 TERF1 XIAP CCR4 ELP1 IFNAR2 FOSL1 ZHX2 DAND5 CDK10
PHB1 MAPK11 UPRT MARK3 SOX2 RHAG CCNG1 EIF4B HDAC6 SATB1 COPS5 MIF HSPB1 EIF4EBP1 GPR160 ABCC2 STAT2 SKIL RPS6KB1 PTEN CRIP2 SKP2 SEC62 INCA1 CSH1
TEX101 CSH2 TEP1 SESN2 CEP104 MTOR CRIP1 UBE2A ZBTB7A ERP29 KRT6A CXCR2 ADAMTS9 LRIG1 PIM3 PCSK9 SUCLG2 MT1A FLOT2 CDKN2D NANOG F10 FLNA MIR21 ATM
NME1 KHDRBS1 AFP KIR3DL1 HPD ME1 TXNDC9 KIR2DL3 CCNA1 ANGPT2 MYB KIR2DL1 DAP DNTT AGTR1 RAD50 SARS1 KIR3DL2 FBXO17 CD79A TNFSF10 CASP2 RAB8A IGHV3-9 MRE11
EIF4G1 VEGFC NFE2 UBC KRT1 RPS27A NFKBIB MIR146A GSTP1 EIF5A2 MMP14 UBB CTCF CETN1 ABCC1 TWIST1 ANXA1 CCL5 PLIN2 PRKDC

Gene list: nasopharyngeal carcinoma cell
A cell of a disease in which cancer (malignant) cells are found in the tissues of the nasopharynx. (BRENDA Tissue and Enzyme Source Ontology, BTO_0000192)
